rRNA catabolic process (GO:0016075)
Saccharomyces cerevisiae, YeastEnrichr library GO Biological Process 2018

Set type: genes annotated to a Gene Ontology biological process

Genes (33):
RTT101, RRP42, AIR2, RAT1, RPT2, LRP1, SKI6, RRP40, RRP45, RRP6, RPT6, SKI7, DIS3, PAP2, DOM34, NPL4, YCL001W-B, YCL001W-A, MMS1, CSL4, AIR1, RRP43, CDC48, TRF5, RAI1,
RRP4, UFD1, MTR4, MTR3, MPP6, RRP46, HBS1, XRN1
